PRKCSH
Homo sapiens, miEAA, NPInter mature

microRNAs (23):
hsa-miR-92a-2-5p, hsa-miR-215-5p, hsa-miR-513a-3p, hsa-miR-130a-3p, hsa-miR-4286, hsa-miR-505-3p, hsa-miR-491-3p, hsa-miR-1275, hsa-miR-526b-3p, hsa-miR-454-3p, hsa-miR-23a-3p, hsa-miR-554, hsa-miR-192-3p, hsa-miR-342-3p, hsa-miR-324-3p, hsa-miR-361-3p, hsa-miR-23b-3p, hsa-miR-1298-5p, hsa-miR-224-5p, hsa-miR-608, hsa-miR-296-3p, hsa-miR-370-3p, hsa-miR-1207-3p
